Organism: Gallus gallus
Source: Gene Ontology annotations
Aspect: biological process
Further genes annotated only to more specific terms: 311
Evidence codes: IEA electronic annotation

Genes annotated directly (2):
- RAC1 (ras-related C3 botulinum toxin substrate 1 (rho family, small GTP binding protein Rac1)): involved in, IEA
- SEC16A (SEC16 homolog A, endoplasmic reticulum export factor): involved in, IEA

GO term: localization within membrane
Any process in which a substance or cellular entity, such as a protein complex or organelle, is transported to, and/or maintained in, a specific location within a membrane.
Identifier: GO:0051668
Synonyms: establishment and maintenance of localization in membrane; establishment and maintenance of position in membrane; localisation within membrane; localization to membrane
Parent terms: is a cellular localization
Child terms with annotated genes: nuclear pore localization (6); membrane raft localization (3); protein localization to membrane (178); establishment of protein localization to membrane (123); vesicle-mediated transport to the plasma membrane (98); receptor diffusion trapping (3)
